Disease: Gustatory seizure
Species: Homo sapiens
Database: DisGeNET, curated associations
UMLS: C0422854
Class: Sign or Symptom

Associated genes (101):
- ABAT (4-aminobutyrate aminotransferase): score 0.30; CTD; 1 papers
- ACAT1 (acetyl-CoA acetyltransferase 1): score 0.30; CTD; 1 papers
- ACHE (acetylcholinesterase (Yt blood group)): score 0.30; CTD; 2 papers
- ADCYAP1 (adenylate cyclase activating polypeptide 1): score 0.30; CTD; 1 papers
- ADORA2A (adenosine A2a receptor): score 0.30; CTD; 1 papers
- ADRA1B (adrenoceptor alpha 1B): score 0.30; CTD; 1 papers
- AGT (angiotensinogen): score 0.30; CTD; 1 papers
- ALAD (aminolevulinate dehydratase): score 0.30; CTD; 1 papers
- ALPL (alkaline phosphatase, biomineralization associated): score 0.30; CTD; 2 papers
- APEX1 (apurinic/apyrimidinic endodeoxyribonuclease 1): score 0.30; CTD; 1 papers
- APOE (apolipoprotein E): score 0.30; CTD; 1 papers
- ATP7A (ATPase copper transporting alpha): score 0.30; CTD; 1 papers
- BCHE (butyrylcholinesterase): score 0.30; CTD; 3 papers
- BDNF (brain derived neurotrophic factor): score 0.30; CTD; 3 papers
- CAT (catalase): score 0.30; CTD; 3 papers
- CCK (cholecystokinin): score 0.30; CTD; 1 papers
- CHAT (choline O-acetyltransferase): score 0.30; CTD; 1 papers
- CHRM1 (cholinergic receptor muscarinic 1): score 0.30; CTD; 5 papers
- CHRNA3 (cholinergic receptor nicotinic alpha 3 subunit): score 0.30; CTD; 1 papers
- CHRNA4 (cholinergic receptor nicotinic alpha 4 subunit): score 0.30; CTD; 2 papers
- CHRNA5 (cholinergic receptor nicotinic alpha 5 subunit): score 0.30; CTD; 2 papers
- CHRNA7 (cholinergic receptor nicotinic alpha 7 subunit): score 0.30; CTD; 5 papers
- CHRNB4 (cholinergic receptor nicotinic beta 4 subunit): score 0.30; CTD; 2 papers
- CLU (clusterin): score 0.30; CTD; 1 papers
- ABCC2 (ATP binding cassette subfamily C member 2): score 0.30; CTD; 1 papers
- CNR1 (cannabinoid receptor 1): score 0.30; CTD; 1 papers
- CRH (corticotropin releasing hormone): score 0.30; CTD; 6 papers
- CYP11A1 (cytochrome P450 family 11 subfamily A member 1): score 0.30; CTD; 1 papers
- DRD1 (dopamine receptor D1): score 0.30; CTD; 2 papers
- DRD2 (dopamine receptor D2): score 0.30; CTD; 3 papers
- DRD3 (dopamine receptor D3): score 0.30; CTD; 1 papers
- FAAH (fatty acid amide hydrolase): score 0.30; CTD; 1 papers
- FGF2 (fibroblast growth factor 2): score 0.30; CTD; 1 papers
- FOXG1 (forkhead box G1): score 0.30; CTD; 1 papers
- FOS (Fos proto-oncogene, AP-1 transcription factor subunit): score 0.30; CTD; 4 papers
- GABRA5 (gamma-aminobutyric acid type A receptor subunit alpha5): score 0.30; CTD; 1 papers
- GAD2 (glutamate decarboxylase 2): score 0.30; CTD; 2 papers
- GAMT (guanidinoacetate N-methyltransferase): score 0.30; CTD; 1 papers
- GNB3 (G protein subunit beta 3): score 0.30; CTD; 1 papers
- GRIK1 (glutamate ionotropic receptor kainate type subunit 1): score 0.30; CTD; 1 papers
- HTR1A (5-hydroxytryptamine receptor 1A): score 0.30; CTD; 3 papers
- HTR1B (5-hydroxytryptamine receptor 1B): score 0.30; CTD; 1 papers
- IDH2 (isocitrate dehydrogenase (NADP(+)) 2): score 0.30; CTD; 1 papers
- IFNB1 (interferon beta 1): score 0.30; CTD; 1 papers
- IL1B (interleukin 1 beta): score 0.30; CTD; 1 papers
- IL6 (interleukin 6): score 0.30; CTD; 1 papers
- IMPA1 (inositol monophosphatase 1): score 0.30; CTD; 1 papers
- INS (insulin): score 0.30; CTD; 2 papers
- KCNA2 (potassium voltage-gated channel subfamily A member 2): score 0.30; CTD; 1 papers
- KCNJ11 (potassium inwardly rectifying channel subfamily J member 11): score 0.30; CTD; 1 papers
- KCNQ2 (potassium voltage-gated channel subfamily Q member 2): score 0.30; CTD; 1 papers
- LEP (leptin): score 0.30; CTD; 1 papers
- LETM1 (leucine zipper and EF-hand containing transmembrane protein 1): score 0.30; CTD; 1 papers
- MECP2 (methyl-CpG binding protein 2): score 0.30; CTD; 1 papers
- MT3 (metallothionein 3): score 0.30; CTD; 1 papers
- NGF (nerve growth factor): score 0.30; CTD; 1 papers
- NGFR (nerve growth factor receptor): score 0.30; CTD; 1 papers
- NOS1 (nitric oxide synthase 1): score 0.30; CTD; 1 papers
- NOS2 (nitric oxide synthase 2): score 0.30; CTD; 1 papers
- NPY (neuropeptide Y): score 0.30; CTD; 3 papers
- OPRK1 (opioid receptor kappa 1): score 0.30; CTD; 2 papers
- OPRM1 (opioid receptor mu 1): score 0.30; CTD; 2 papers
- OXT (oxytocin/neurophysin I prepropeptide): score 0.30; CTD; 6 papers
- PAM (peptidylglycine alpha-amidating monooxygenase): score 0.30; CTD; 1 papers
- PDYN (prodynorphin): score 0.30; CTD; 1 papers
- POLG (DNA polymerase gamma, catalytic subunit): score 0.30; CTD; 2 papers
- POMC (proopiomelanocortin): score 0.30; CTD; 6 papers
- PRKCD (protein kinase C delta): score 0.30; CTD; 1 papers
- PTGS2 (prostaglandin-endoperoxide synthase 2): score 0.30; CTD; 1 papers
- PVALB (parvalbumin): score 0.30; CTD; 1 papers
- REST (RE1 silencing transcription factor): score 0.30; CTD; 1 papers
- SLC1A1 (solute carrier family 1 member 1): score 0.30; CTD; 1 papers
- SLC2A1 (solute carrier family 2 member 1): score 0.30; CTD; 3 papers
- SLC6A1 (solute carrier family 6 member 1): score 0.30; CTD; 1 papers
- SLC6A2 (solute carrier family 6 member 2): score 0.30; CTD; 1 papers
- SLC8A1 (solute carrier family 8 member A1): score 0.30; CTD; 1 papers
- SLC8A3 (solute carrier family 8 member A3): score 0.30; CTD; 1 papers
- SOD2 (superoxide dismutase 2): score 0.30; CTD; 1 papers
- SST (somatostatin): score 0.30; CTD; 3 papers
- SSTR2 (somatostatin receptor 2): score 0.30; CTD; 1 papers
- CDKL5 (cyclin dependent kinase like 5): score 0.30; CTD; 1 papers
- SYN2 (synapsin II): score 0.30; CTD; 1 papers
- TBCD (tubulin folding cofactor D): score 0.30; CTD; 1 papers
- TCF4 (transcription factor 4): score 0.30; CTD; 1 papers
- TRH (thyrotropin releasing hormone): score 0.30; CTD; 2 papers
- TSC1 (TSC complex subunit 1): score 0.30; CTD; 1 papers
- TSC2 (TSC complex subunit 2): score 0.30; CTD; 2 papers
- SLC30A1 (solute carrier family 30 member 1): score 0.30; CTD; 1 papers
- MPDZ (multiple PDZ domain crumbs cell polarity complex component): score 0.30; CTD; 1 papers
- NRP2 (neuropilin 2): score 0.30; CTD; 1 papers
- SIGMAR1 (sigma receptor chaperone 1): score 0.30; CTD; 1 papers
- PNKP (polynucleotide kinase 3'-phosphatase): score 0.30; CTD; 1 papers
- GHRL (ghrelin and obestatin prepropeptide): score 0.30; CTD; 1 papers
- RBFOX1 (RNA binding fox-1 homolog 1): score 0.30; CTD; 1 papers
- CNNM2 (cyclin and CBS domain divalent metal cation transport mediator 2): score 0.30; CTD; 1 papers
- PLPPR1 (phospholipid phosphatase related 1): score 0.30; CTD; 1 papers
- SLC17A7 (solute carrier family 17 member 7): score 0.30; CTD; 1 papers
- SLC12A5 (solute carrier family 12 member 5): score 0.30; CTD; 1 papers
- MIB1 (MIB E3 ubiquitin protein ligase 1): score 0.30; CTD; 1 papers
- PIGM (phosphatidylinositol glycan anchor biosynthesis class M): score 0.30; CTD; 1 papers
- HCN1 (hyperpolarization activated cyclic nucleotide gated potassium channel 1): score 0.30; CTD; 1 papers
